microRNA set: GO0005542 folic acid binding
Species: Mus musculus
Database: miEAA, miRWalk GO mature

microRNAs (1):
mmu-miR-124-3p
